Organism: Homo sapiens
Source: miEAA, NPInter mature

microRNAs (94):
hsa-miR-101-3p hsa-miR-105-3p hsa-miR-1182 hsa-miR-1237-3p hsa-miR-1248 hsa-miR-1256 hsa-miR-1258 hsa-miR-1269a hsa-miR-130a-3p hsa-miR-130b-3p hsa-miR-136-3p hsa-miR-144-3p hsa-miR-148b-3p hsa-miR-154-3p hsa-miR-16-1-3p hsa-miR-1912-3p hsa-miR-1915-3p hsa-miR-195-3p hsa-miR-196a-3p hsa-miR-200b-5p hsa-miR-200c-3p hsa-miR-21-3p hsa-miR-221-3p hsa-miR-23a-3p hsa-miR-23b-3p
hsa-miR-23c hsa-miR-28-3p hsa-miR-298 hsa-miR-29a-3p hsa-miR-301a-3p hsa-miR-301b-3p hsa-miR-30c-1-3p hsa-miR-30c-2-3p hsa-miR-3118 hsa-miR-3126-3p hsa-miR-3128 hsa-miR-3130-3p hsa-miR-3139 hsa-miR-3151-5p hsa-miR-3153 hsa-miR-3155a hsa-miR-3182 hsa-miR-3185 hsa-miR-3192-5p hsa-miR-3200-3p hsa-miR-320e hsa-miR-324-3p hsa-miR-331-3p hsa-miR-33b-3p hsa-miR-340-3p
hsa-miR-365a-3p hsa-miR-4253 hsa-miR-4269 hsa-miR-4277 hsa-miR-4295 hsa-miR-431-3p hsa-miR-4312 hsa-miR-4314 hsa-miR-4317 hsa-miR-4327 hsa-miR-4330 hsa-miR-450b-3p hsa-miR-454-3p hsa-miR-487a-3p hsa-miR-490-3p hsa-miR-491-3p hsa-miR-494-3p hsa-miR-495-3p hsa-miR-500a-3p hsa-miR-501-3p hsa-miR-502-3p hsa-miR-509-3p hsa-miR-515-3p hsa-miR-516b-3p hsa-miR-517-5p
hsa-miR-519e-3p hsa-miR-532-3p hsa-miR-548c-3p hsa-miR-548d-3p hsa-miR-548v hsa-miR-551b-5p hsa-miR-558 hsa-miR-568 hsa-miR-576-3p hsa-miR-623 hsa-miR-646 hsa-miR-668-3p hsa-miR-708-3p hsa-miR-711 hsa-miR-760 hsa-miR-885-3p hsa-miR-888-3p hsa-miR-9-3p hsa-miR-98-5p

microRNA set: CXCL12
